Organism: Schizosaccharomyces pombe
Source: PomBase single-locus phenotype annotations

Genes whose perturbation gives this phenotype (1):
- wis1 (mitogen-activated protein kinase kinase Wis1): wis1delta (deletion, Western blot assay) PMID:9154834

Phenotype: abolished protein phosphorylation during cellular response to UV
A cellular process phenotype observed in the vegetative growth phase of the life cycle in which the phosphorylation of one or more specific proteins, or of specific protein sites, does not occur during a cellular response to ultraviolet light.
Identifier: FYPO:0004659
Synonyms: abolished protein phosphorylation during cellular response to ultraviolet light; abolished protein phosphorylation during cellular response to UV during vegetative growth; protein phosphorylation abolished during cellular response to UV
Parent terms: is a abolished protein phosphorylation during vegetative growth
